microRNA set: threonine transport (GO:0015826)
Species: Mus musculus
Database: miEAA, GO Annotations indirect mature

microRNAs (4):
- mmu-miR-15a-5p
- mmu-miR-17-5p
- mmu-miR-297a-5p
- mmu-miR-136-5p
